Organism: Caenorhabditis elegans
Source: Alliance of Genome Resources curated wild-type expression

Genes expressed here (2):
- egl-5 (Homeobox protein egl-5): (Nematoda Life Stage, immunohistochemistry) PMID:10049576
- pag-3 (Zinc finger protein GFI1 homolog pag-3): (Nematoda Life Stage, immunohistochemistry) PMID:11923211

Structure: P12.aaap
post-embryonic cell of pedigree P12.aaap
Identifier: WBbt:0007232
Parent terms: is a apoptotic cell; is a post-embryonic cell
